Organism: Homo sapiens
Source: Harmonizome dataset GO Biological Process Annotations 2015
Set type: biological process

Genes (18):
DLAT, PDPR, SNCA, PXYLP1, PDK1, PDP1, PDK4, PDHA1, PDK3, PDK2, COMT, PDP2, CTNNB1, TCF7L2, DLD, PDHB, PDHX, BHMT

Gene set: regulation of sulfur metabolic process
Any process that modulates the frequency, rate or extent of the chemical reactions and pathways involving sulfur, the nonmetallic element sulfur or compounds that contain sulfur. (Gene Ontology, GO_0042762)
Link: http://amigo.geneontology.org/amigo/term/GO:0042762
